Organism: Caenorhabditis elegans
Source: WormEnrichr library Coexpression Predicted GO Biological Process 2018
Set type: genes predicted for the term from their co-expression with genes already linked to it

Genes (105):
act-2, air-1, aos-1, ari-1.4, asb-1, asfl-1, bath-41, bath-42, blos-4, bub-3, bud-31, cas-2, ccnk-1, cdc-25.1, cdd-2, cdk-1, ced-2, cpb-3, cpsf-4, cutc-1, cyb-1, cyb-2.1, cyb-2.2, dhfr-1, dlc-1,
dscc-1, dvc-1, E02H4.6, ensa-1, F52B5.2, F56F11.4, fem-2, fndc-1, fzy-1, gld-3, gmpr-1, gpd-1, gpd-4, gtf-2H2C, his-74, hop-1, htp-2, let-49, mei-1, mex-5, mex-6, mrg-1, nasp-2, npp-18, npp-19,
npp-5, pas-1, pas-2, pas-5, pbs-1, pbs-2, pbs-3, pbs-4, pbs-5, pbs-6, pbs-7, pcn-1, pfn-1, pgm-3, pie-1, plk-1, pos-1, prp-19, prps-1, psf-1, puf-6, rad-23, rad-51, ran-1, ran-4,
rfc-3, rpa-2, rpn-10, rpn-12, rpn-13, rpn-5, rpn-7, rpn-8, rpn-9, rpt-1, rpt-2, rpt-3, rpt-4, rpt-5, skr-2, slc-17.2, snpc-1.2, spn-4, sucl-2, sun-1, sut-6, T19H12.2, tbg-1, tbp-1, tdpt-1,
tsp-12, ubc-9, xpo-2, zipt-7.1, zwl-1

Gene list: proteasome assembly (GO:0043248)
